Organism: Homo sapiens
Source: Harmonizome dataset DisGeNET Gene-Disease Associations
Set type: disease
Association: gene-disease associations curated from genetic association studies
Measurement: genetic association by data aggregation from genome-wide association and other genetic association studies

Genes (92):
SUFU, CEP104, NGLY1, CSTB, ADCY5, ITPR1, CEP41, GRID2, ALDH3A2, TMEM237, CC2D2A, MRE11, PIGY, RORA, PGAP2, B9D1, GPAA1, STUB1, ARL13B, TUBB3, FOXG1, APTX, CACNA1G, NPHP1, CSPP1,
CEP290, ATM, TOMM40, BLTP1, BCR, BRAF, TMEM67, DNM1L, PIGL, SETX, SORL1, TCTN2, CWF19L1, DHX30, KATNIP, XRCC1, APP, AHI1, PEX2, MAPK1, GBA1, LAMA1, TMEM231, PSEN2, AFG3L2,
PGAP3, CEP120, MKS1, PIGV, INPP5E, PSEN1, CPLANE1, SQSTM1, PIGO, CRKL, TMEM138, DLAT, PIK3R5, MYO9A, SPR, TCTN1, ZC4H2, PIBF1, EXOSC3, TPP1, PDE6D, RPGRIP1L, TOE1, TMEM216, TREM2,
ARL3, AFP, KIAA0586, ABCA7, ATXN2, FA2H, SLC30A9, TPO, ERCC8, PIGW, TYROBP, MAPT, TMEM107, UFC1, HYLS1, ARMC9, PNKP

Set: Oculomotor Apraxia
Inability to follow objects visually with compensatory head movements, decreased smooth pursuit, and cancellation of the vestibulo-ocular reflex. (Human Phenotype Ontology, HP_0000657)
Link: https://www.disgenet.org/browser/0/1/0/C3489733
